SH3BP4 (Homo sapiens): relations recorded in curated interaction databases

SH3BP4 interacts with AGAP1 (IntAct/BioGRID) [PMID 27173435]; ANKRD34A (IntAct/BioGRID) [PMID 27173435]; ARF5 (BioGRID) [PMID 35844135]; ARF6 (BioGRID) [PMID 35844135]; ARHGEF12 (IntAct/BioGRID) [PMID 29467281]; ARL13B (BioGRID) [PMID 35844135]; ARL14 (BioGRID) [PMID 35844135]; ARL4C (BioGRID) [PMID 35844135]; ATP6AP2 (IntAct/BioGRID) [PMID 26496610]; C11orf52 (BioGRID) [PMID 34079125]; C2orf73 (IntAct/BioGRID) [PMID 18654987]; CAV1 (BioGRID) [PMID 34079125]; CBY1 (IntAct/BioGRID) [PMID 27173435]; CCT3 (IntAct/BioGRID) [PMID 18654987]; CDC25B (IntAct/BioGRID) [PMID 27173435]; CDC42 (BioGRID) [PMID 31871319]; CDK16 (IntAct/BioGRID) [PMID 27173435]; CEP78 (IntAct/BioGRID) [PMID 18654987]; CETN1 (IntAct/BioGRID) [PMID 28514442, 33961781]; CFTR (IntAct) [PMID 35156780, 36012204]; CIZ1 (IntAct/BioGRID) [PMID 18654987]; CSNK1A1 (BioGRID) [PMID 27684187]; CUL9 (BioGRID) [PMID 31343991, 33961781]; CXADR (BioGRID) [PMID 34079125]; DCLK1 (IntAct/BioGRID) [PMID 27173435].
SH3BP4 interacts with DENND1A (IntAct/BioGRID) [PMID 27173435]; DNAJA4 (IntAct/BioGRID) [PMID 18654987]; DNAJC5 (BioGRID) [PMID 33957083]; DNM1 (BioGRID) [PMID 16325581]; DNM2 (IntAct/BioGRID) [PMID 16325581, 33761321]; DTX2 (BioGRID) [PMID 35198878]; DVL2 (BioGRID) [PMID 36398662]; EFNB1 (BioGRID) [PMID 33961781]; EIF4E2 (IntAct/BioGRID) [PMID 27173435]; EPS15 (BIND/IntAct/BioGRID) [PMID 9303539, 16325581, 33761321, 35044719]; ESR2 (BioGRID) [PMID 29509190]; FAM110A (IntAct/BioGRID) [PMID 27173435]; FAM110B (IntAct/BioGRID) [PMID 27173435]; FAM53C (IntAct/BioGRID) [PMID 27173435]; FKBP4 (IntAct/BioGRID) [PMID 18654987]; GAPDHS (IntAct/BioGRID) [PMID 18654987]; GIGYF1 (IntAct/BioGRID) [PMID 27173435]; GIPC1 (IntAct/BioGRID) [PMID 17353931, 29467281, 33761321, 33961781]; GIPC2 (IntAct/BioGRID) [PMID 26186194, 28514442, 33961781]; GJA1 (BioGRID) [PMID 34079125]; GKAP1 (IntAct/BioGRID) [PMID 18654987]; H2BC18 (IntAct/BioGRID) [PMID 30021884]; HNRNPL (BioGRID) [PMID 28611215]; HSPA5 (IntAct/BioGRID) [PMID 18654987]; IL13RA2 (IntAct/BioGRID) [PMID 28514442, 33961781].
SH3BP4 interacts with KCNJ2 (IntAct) [PMID 32541000]; KCNK3 (IntAct) [PMID 36012204]; KIF13B (IntAct/BioGRID) [PMID 27173435]; KIF14 (BioGRID) [PMID 31586073]; KIR2DS3 (BioGRID) [PMID 33961781]; KIR2DS5 (BioGRID) [PMID 33961781]; KRAS (BioGRID) [PMID 34079125]; KSR1 (IntAct/BioGRID) [PMID 27173435]; LIMA1 (IntAct/BioGRID) [PMID 27173435]; LRFN1 (IntAct/BioGRID) [PMID 27173435]; LYN (BioGRID) [PMID 34079125]; MAGI1 (IntAct/BioGRID) [PMID 27173435]; MPHOSPH8 (IntAct/BioGRID) [PMID 18654987]; MRGBP (IntAct/BioGRID) [PMID 18654987]; MYC (IntAct/BioGRID) [PMID 21150319]; MYO6 (IntAct/BioGRID) [PMID 29467281]; NFU1 (IntAct/BioGRID) [PMID 18654987]; NTRK3 (IntAct/BioGRID) [PMID 28514442, 33961781]; OCLN (BioGRID) [PMID 34079125]; PARD3 (BioGRID) [PMID 34079125]; PARP1 (BioGRID) [PMID 35013556]; PDCD1 (IntAct/BioGRID) [PMID 28514442]; PKHD1 (BioGRID) [PMID 34079125]; PLEKHA1 (IntAct/BioGRID) [PMID 18654987]; PRR14 (IntAct/BioGRID) [PMID 18654987].
SH3BP4 interacts with PSMA1 (IntAct/BioGRID) [PMID 18654987]; RAB35 (BioGRID) [PMID 34079125]; RAB3IP (IntAct/BioGRID) [PMID 27173435]; RAB7A (BioGRID) [PMID 34432599]; RAC1 (BioGRID) [PMID 31871319]; RAC2 (BioGRID) [PMID 31871319]; RAC3 (BioGRID) [PMID 31871319]; RHOA (BioGRID) [PMID 31871319]; RHOB (BioGRID) [PMID 31871319, 34079125]; RHOC (BioGRID) [PMID 31871319]; RHOD (BioGRID) [PMID 31871319]; RHOF (BioGRID) [PMID 31871319]; RHOG (BioGRID) [PMID 31871319]; RHOH (BioGRID) [PMID 31871319]; RHOJ (BioGRID) [PMID 31871319]; RHOQ (BioGRID) [PMID 31871319]; RHOU (BioGRID) [PMID 31871319]; RHOV (BioGRID) [PMID 31871319]; RND1 (BioGRID) [PMID 31871319]; RND2 (BioGRID) [PMID 31871319]; RND3 (BioGRID) [PMID 31871319]; SFN (IntAct/BioGRID) [PMID 15778465, 33761321, 36931259]; SH3PXD2A (IntAct/BioGRID) [PMID 27173435]; SIPA1L1 (IntAct/BioGRID) [PMID 27173435]; SNX27 (BioGRID) [PMID 34315543].
SH3BP4 interacts with SRGAP2 (IntAct/BioGRID) [PMID 27173435]; SRSF12 (IntAct/BioGRID) [PMID 27173435]; STX7 (BioGRID) [PMID 34079125]; SYDE1 (IntAct/BioGRID) [PMID 27173435]; TBC1D25 (IntAct/BioGRID) [PMID 27173435]; TCP1 (IntAct/BioGRID) [PMID 18654987]; TES (BioGRID) [PMID 28378594]; TESK2 (IntAct/BioGRID) [PMID 27173435]; TFAP2A (IntAct/BioGRID) [PMID 16325581]; TFRC (IntAct/BioGRID) [PMID 16325581]; THBS3 (IntAct/BioGRID) [PMID 26186194, 28514442, 33961781]; TOP3B (BioGRID) [PMID 35748872]; TOR1AIP2 (IntAct/BioGRID) [PMID 28514442, 33961781]; TRIM25 (BioGRID) [PMID 29117863]; TRIM67 (BioGRID) [PMID 36215168]; TTC1 (IntAct/BioGRID) [PMID 18654987]; TXNL1 (IntAct/BioGRID) [PMID 18654987]; USP21 (IntAct/BioGRID) [PMID 27173435]; VIRMA (BioGRID) [PMID 29507755]; VSIG4 (IntAct/BioGRID) [PMID 26186194, 28514442, 33961781]; YWHAB (IntAct/BioGRID) [PMID 17353931, 28514442, 33761321, 33961781, 35271311, 36931259]; YWHAE (IntAct/BioGRID) [PMID 20936779, 33761321, 35271311, 36931259]; YWHAG (IntAct/BioGRID/HPRD) [PMID 15324660, 17353931, 20936779, 28514442, 33761321, 33961781 and 2 more]; YWHAH (IntAct/BioGRID) [PMID 28514442, 33761321, 33961781, 35271311, 36931259]; YWHAQ (IntAct/BioGRID) [PMID 17353931, 28514442, 33761321, 33961781, 36931259].
SH3BP4 interacts with YWHAZ (IntAct/BioGRID) [PMID 15161933, 33761321, 35271311, 36931259]; ZBTB21 (IntAct/BioGRID) [PMID 27173435]; ZBTB37 (IntAct/BioGRID) [PMID 18654987]; ZNF638 (IntAct/BioGRID) [PMID 27173435].
SH3BP4 is in a complex with ARHGEF12 (IntAct) [PMID 14681455, 29467281]; GIPC1 (IntAct) [PMID 14681455, 29467281]; MYO6 (IntAct) [PMID 14681455, 29467281].